Organism: Homo sapiens
Source: Human Phenotype Ontology gene annotations

Genes with this phenotype in their diseases (2):
- APOA4 (apolipoprotein A4): autosomal dominant tubulointerstitial kidney disease 6 (OMIM:621106, 5/8)
- RPGRIP1L (RPGRIP1 like): COACH Syndrome 3 (OMIM:619113, 2/2)

Phenotype: Renal interstitial inflammation
Histopathological findings of inflammation of the renal interstitium potentially involving fibrotic as well as non-fibrotic areas, composed of lymphocytes, monocytes, plasma cells.
Identifier: HP:0032945
Parent terms: is a Abnormal renal interstitial morphology
